Organism: Homo sapiens
Source: Gene Ontology annotations
Aspect: biological process
Evidence codes: IBA biological aspect of ancestor; IEA electronic annotation; IEP expression pattern; IMP mutant phenotype; ISS sequence or structural similarity; TAS traceable author statement

Genes annotated directly (10):
- AMH (anti-Mullerian hormone): involved in, IEA; IBA
- BASP1 (brain abundant membrane attached signal protein 1): involved in, ISS
- FGF8 (fibroblast growth factor 8): involved in, IMP PMID:18596921
- FSHR (follicle stimulating hormone receptor): involved in, TAS PMID:9020851
- IRX5 (iroquois homeobox 5): involved in, IMP PMID:22581230
- KIT (KIT proto-oncogene, receptor tyrosine kinase): involved in, IEA
- MKKS (MKKS centrosomal shuttling protein): involved in, TAS PMID:10802661
- NR0B1 (nuclear receptor subfamily 0 group B member 1): involved in, IMP PMID:7990953
- SALL1 (spalt like transcription factor 1): involved in, IEP PMID:11511981
- WT1 (WT1 transcription factor): involved in, ISS

Further genes annotated to more specific terms (114):
WNT2B, NCOA1, GATA1, CGA, ADAM30, FER, CSDE1, NR2F2, AR, SIX4, SOX8, ADAM21, TEX19, MSH2, AMHR2, RNF38, FGF9, NUP107, FSHB, EIF2B4, EIF2B5, MMP14, NTRK1, NOTCH1, TFAP2C,
ZFP42, ANG, NKX3-1, GJA1, DMRT1, LSM14B, GATA6, RARA, RAB13, MAMLD1, SRD5A1, EIF2B2, INSR, GNAS, INHA, VEGFA, CCND1, MMP19, HYAL3, TCF21, RBMY1B, NR5A2, SOX15, NCOA4, BMPR1B,
ADAM32, WNT5A, SOD1, UTF1, REN, CTNNA1, AKAP8, DNAAF11, PRPS1L1, PRPS1, ADGRG1, PTPRN, NRIP1, TGFB2, FOXL2, MEA1, TNFAIP6, ADAM15, IDH1, SCX, ROBO2, LRP2, TLR9, GFRA1, SLIT3,
SOX9, GATA3, C18orf63, AKR1C3, CCDC182, NR5A1, ZNF830, ADAM18, SMAD4, NPPC, SRD5A2, LHCGR, ADAM2, GATA4, MMP2, ADAM29, BOK, CEBPB, LEP, ING2, NASP, PDGFRA, NPR2, SLIT2, CYP19A1,
ACE, INHBA, INHBB, PRKACG, WNT4, FLNA, LHB, CASP2, QSOX2, CBL, CASP3, KITLG, ADAM20, EREG

GO term: gonad development
The process whose specific outcome is the progression of the gonad over time, from its formation to the mature structure. The gonad is an animal organ that produces gametes; in some species it also produces hormones.
Identifier: GO:0008406
Synonyms: gonadogenesis
Parent terms: is a animal organ development; is a reproductive structure development; part of development of primary sexual characteristics
Child terms with annotated genes: male gonad development (80); female gonad development (54)
